negative regulation of endocytic recycling (GO:2001136)
Mus musculus, miEAA, GO Annotations indirect mature

microRNAs (3):
mmu-miR-1199-5p mmu-let-7b-5p mmu-miR-34b-5p
